# hsa-miR-4254

Organism: Homo sapiens
Source: Harmonizome dataset TargetScan Predicted Conserved microRNA Targets
Set type: microRNA
Association: target gene-microRNA associations predicted using conserved miRNA seed sequences
Measurement: association by computational motif search

Genes (339):
UBA6 TRIR CHST11 SPHKAP ADAMTS9 CAGE1 SLC14A1 MAML2 TXNL4B FERRY3 LY6H CIMAP3 DNAJB11 CDC20B FSCN3 GDNF PRUNE1 ACTR2 UPF3B SLAMF8 UBALD1 CLEC5A TMEM87A HOMER1 ADAM33
SLC2A1 TMCC2 EDA COL4A6 SFI1 PSMA5 TCF19 HBEGF RGS16 C5orf46 SH3RF2 CAMK1G SLC30A2 CCL22 RBM20 TMEM233 LENG8 UPK2 TMEM145 SYNCRIP MYO18B CDK2AP2 HYCC1 FHL3 NR2C2AP
RAB4B PI4KB KIAA0319L DNAJC25 CCDC71L IFI44L SLC4A4 LCP1 FANCE SSC4D MYBPHL GRIN3A LIN52 ERI3 NIPBL TMEM234 CEP164 PEX6 THAP3 FBXO21 PTOV1 CHST14 GMFB RRAGD CIT
EIF4B LIMD2 OCEL1 KDM3B NECTIN1 MYOM3 FXR2 EPHB2 ZNF362 HM13 CABP1 CTDSPL2 CALCR SH3PXD2B UPF2 LIN28A RACGAP1 INHBB NCOA1 SLA PHOX2A HS3ST4 PEX19 DAAM2 SERINC2
FAM163A MORN4 NCOA3 PHETA2 DLX3 EIF4G1 ARHGAP33 SOX10 MVK ALDH3A2 GPD1 DENND5B KLHL31 KMT2D SENP1 HEATR1 ANKRD13B DOCK3 MREG CRB2 NOX4 BSPRY PIP4K2B RIC8B FBXO42
KLHL26 SRRM4 SPINT2 AMBRA1 NUP62 TAL1 WBP1L TMEM106A UTP25 ABHD2 SPOPL ARHGEF39 RNF24 TGFBR1 AMOTL1 NUFIP1 GNG7 RNF44 AMDHD2 SIPA1L3 SEL1L SCAMP5 SPRED1 SLC41A1 RASAL2
PHC2 CSNK1D IL21R TACC1 ZNFX1 TSPOAP1 CALB1 IFFO1 EDC3 C10orf105 SHISA7 ZHX3 RCL1 RAB3IL1 SOX11 GIPC2 ANGPTL7 KCNJ14 ZNF70 HOXD13 UBE4A EIF2B3 NRG2 TSC22D3 SLC34A1
SRCAP C1QC SRSF2 CHKB TRMT61A COL26A1 NFYA ST6GAL2 ESRRG TGIF2 NRIP3 RBM3 CHRM1 SESN2 RBM33 PKM GALM PXMP4 DIP2B DCX PRCP WIPF2 XXYLT1 CREB3L2 SCYL3
TMEM164 HOGA1 LASP1 GLG1 TMEM38A SLC17A7 HDDC3 SMG1 NOS1 LINC03122 RFX5 CLLU1 CHP2 MYH14 PRIMA1 ACAN UBTF TOMM34 SOFU1 TOX2 MLXIPL ATP1B4 GLIS2 PRR9 TOM1L2
PLXNA4 ALDOA TANC2 ELK1 TATDN2 UCN2 VOPP1 UBE2O RTL8B RTL8C MAFG WWTR1 KDM7A CLIP2 RIOX2 MINK1 SDK1 TMEM132D SMARCC2 RARG ZEB2 KLF6 FCHSD1 DHDDS STKLD1
PRTG ZNF747 FOXP4 MFN1 METTL17 TRIM2 SLC39A14 SLC7A11 LIMS2 TFAP4 TMEM266 TRABD2B SP8 ITPRIP LHFPL4 STX1B JAG2 ANKRD52 SLF2 SKAP2 GDF11 CNNM3 CIITA RAF1 TRIB3
PLXNA2 FAM131B ZNF385A KCNE5 ZC3H7B SLC26A9 FOSL2 NFIX RBM14 ALX4 TRIM62 ZBTB47 NUCKS1 HIC2 VAPB NCKIPSD NECTIN2 INPP5B SOBP SLC30A8 ENAH CACNA1C STK4 MEF2D ADCY6
DMTN NDST1 PRRT1 CACNG2 MID1 FGFR3 NAV1 GAS7 PAX5 PAPPA BMPR1B LMOD1 MED1 CADM4 ATG7 NOTCH2NLA SARM1 ERF FRS2 TSHZ2 CPLX3 TMEM26 IL17RA HIPK2 BTBD9
SUFU WNT7B EAF1 RIMKLA SHISA6 CLIC5 SSH1 FZD4 AAK1 SEC14L5 FAM227A CHTF8 ATP2B2 SH3BP2

Link: http://www.targetscan.org/cgi-bin/targetscan/vert_70/targetscan.cgi?mirg=hsa-miR-4254
